microRNA set: ACCUGGC
Species: Gallus gallus
Database: miEAA, miRBase Seed family mature

microRNAs (1):
- gga-miR-221-5p
